Organism: Mus musculus
Source: Alliance of Genome Resources disease annotations
Evidence codes: IEA electronic annotation; TAS traceable author statement

Associated genes (1):
- Lrsam1 (leucine rich repeat and sterile alpha motif containing 1): implicated via orthology, IEA based on LRSAM1 (Hsa) | implicated, TAS (Lrsam1<Gt(RRK461)Byg>) PMID:23519028

Disease: Charcot-Marie-Tooth disease axonal type 2P
A Charcot-Marie-Tooth disease type 2 that has material basis in homozygous or heterozygous mutation in the LRSAM1 gene on chromosome 9q33.
Identifier: DOID:0110169
Synonyms: Charcot-Marie-Tooth disease, type 2G; Charcot-Marie-Tooth disease, type 2P; Charcot-Marie-Tooth neuropathy, type 2G; Charcot-Marie-Tooth neuropathy, type 2P; CMT 2G; CMT2G
Parent terms: is a Charcot-Marie-Tooth disease type 2; is a autosomal dominant disease; is a autosomal recessive disease
